# WP18 Heme Biosynthesis

Organism: Mus musculus
Source: miEAA, miRWalk Pathways mature

microRNAs (3):
mmu-miR-122-5p mmu-miR-149-5p mmu-miR-30e-5p
